Organism: Homo sapiens
Source: Enrichr library Rare Diseases GeneRIF Gene Lists
Set type: genes associated with a disease
Resource: https://www.ncbi.nlm.nih.gov/gene/about-generif

Genes (23):
ACTN1, BCOR, COL16A1, COL17A1, COL7A1, CXCL8, ENAM, FN1, G0S2, ITGA6, ITGB4, KRT14, KRT5, LAMA3, LAMB3, LAMC2, LDLR, MAPK14, MMP9, PLEC, RPS27A, TSPEAR, WNT10A

Gene list: Junctional epidermolysis bullosa
